Organism: Caenorhabditis elegans
Source: Gene Ontology annotations
Aspect: biological process
Evidence codes: IBA biological aspect of ancestor

Genes annotated directly: involved in, IBA (7):
pbo-4, nhx-6, nhx-2, nhx-1, nhx-5, nhx-9, nhx-3

GO term: sodium ion import across plasma membrane
The directed movement of sodium ions from outside of a cell, across the plasma membrane and into the cytosol.
Identifier: GO:0098719
Synonyms: sodium import; sodium ion import into cell
Parent terms: is a sodium ion transmembrane transport; is a inorganic cation import across plasma membrane
